Organism: Rattus norvegicus
Source: Rat Genome Database, Mammalian Phenotype annotations

Genes whose perturbation gives this phenotype (1):
- L1cam (L1 cell adhesion molecule): PMID:30738385

Further genes annotated to more specific terms (2):
Tmem67, Csf1r

Phenotype: abnormal corpus callosum morphology
any structural anomaly of a thick bundle of nerve fibers comprising a commissural plate connecting the two cerebral hemispheres; it consists of contralateral axon projections that provides communications between the right and left cerebral hemispheres
Identifier: MP:0000780
Parent terms: is a abnormal dorsal telencephalic commissure morphology; is a abnormal cerebral hemisphere morphology
Child terms with annotated genes: abnormal corpus callosum size (2)
